Disease: polycystic kidney disease 6
Species: Danio rerio
Database: Alliance of Genome Resources disease annotations
Description: An autosomal dominant polycystic kidney disease characterized by the development of multiple small renal cysts and progression to renal insufficiency or end-stage renal disease (ESRD) most often after the sixth decade that has material basis in heterozygous mutation in the DNAJB11 gene on chromosome 3q27.
Identifier: DOID:0060951
Synonyms: DNAJB11-RELATED CONDITION; PKD6; Polycystic Kidney Disease 6 with or without Polycystic Liver Disease
Parent terms: is a autosomal dominant polycystic kidney disease
Evidence codes: IEA electronic annotation

Associated genes (1):
- dnajb11 (DnaJ heat shock protein family (Hsp40) member B11): implicated via orthology, IEA based on DNAJB11 (Hsa)
